Organism: Rattus norvegicus
Source: Gene Ontology annotations
Aspect: biological process
Evidence codes: IEA electronic annotation; ISO sequence orthology; ISS sequence or structural similarity

Genes annotated directly (5):
- Hspa8 (heat shock protein family A (Hsp70) member 8): involved in, ISO
- Lamp2 (lysosome associated membrane protein 2): involved in, ISO
- Sirt2 (sirtuin 2): acts upstream of or within, ISO
- Trem2 (triggering receptor expressed on myeloid cells 2): acts upstream of or within, ISO | involved in, IEA
- Znfx1 (zinc finger, NFX1-type containing 1): involved in, ISO

Genes annotated directly: involved in, IEA; ISO (7):
Abhd17a, Trim65, Trim31, Nlrc3, Abhd8, Fbxl2, Fam120a

Genes annotated directly: involved in, ISS; ISO (5):
Zdhhc12 Csnk1a1 Irgm Cptp Mefv

GO term: negative regulation of NLRP3 inflammasome complex assembly
Any process that stops, prevents or reduces the frequency, rate or extent of NLRP3 inflammasome complex assembly.
Identifier: GO:1900226
Synonyms: down regulation of NALP3 inflammasome complex assembly; down regulation of NLRP3 inflammasome complex assembly; down-regulation of NALP3 inflammasome complex assembly; down-regulation of NLRP3 inflammasome complex assembly; downregulation of NALP3 inflammasome complex assembly; downregulation of NLRP3 inflammasome complex assembly
Parent terms: is a negative regulation of protein-containing complex assembly; is a regulation of NLRP3 inflammasome complex assembly; part of negative regulation of inflammasome-mediated signaling pathway
Regulates: negatively regulates NLRP3 inflammasome complex assembly
